Set: Heme degradation
Species: Homo sapiens
Database: Harmonizome dataset Reactome Pathways 2024
Link: https://reactome.org/PathwayBrowser/#/R-HSA-189483
Set type: pathway
Association: protein-pathway associations from curated pathways
Measurement: association by literature curation

Genes (16):
- HMOX1 (heme oxygenase 1)
- UGT1A1 (UDP glucuronosyltransferase family 1 member A1)
- ALB (albumin)
- ABCC2 (ATP binding cassette subfamily C member 2)
- BLVRA (biliverdin reductase A)
- FABP1 (fatty acid binding protein 1)
- GSTA1 (glutathione S-transferase alpha 1)
- GUSB (glucuronidase beta)
- SLCO1B1 (solute carrier organic anion transporter family member 1B1)
- HMOX2 (heme oxygenase 2)
- SLCO2B1 (solute carrier organic anion transporter family member 2B1)
- UGT1A4 (UDP glucuronosyltransferase family 1 member A4)
- BLVRB (biliverdin reductase B)
- SLCO1B3 (solute carrier organic anion transporter family member 1B3)
- ABCC1 (ATP binding cassette subfamily C member 1 (ABCC1 blood group))
- ABCG2 (ATP binding cassette subfamily G member 2 (JR blood group))
